GO Molecular Function Annotations 2015
Organism: Homo sapiens
Source: Harmonizome

FTO (oxidative dna demethylase activity; Catalysis of the removal of the methyl group from one or more nucleotides within a DNA molecule involving the oxidation (i.e. electron loss) of one or more atoms. (Gene Ontology, GO_0035516))
MLH1, MSH2, MSH3, MSH6 (guanine/thymine mispair binding; Interacting selectively and non-covalently with double-stranded DNA containing a G/T mispair. (Gene Ontology, GO_0032137))
TIRAP (toll-like receptor 2 binding; Interacting selectively and non-covalently with a Toll-like 2 protein, a pattern recognition receptor that binds microbial pattern motifs to initiate an innate immune response. (Gene Ontology, GO_0035663))
SLC11A2, SLC25A37, SLC39A14, SLC40A1, TTYH1 (iron ion transmembrane transporter activity; Catalysis of the transfer of iron (Fe) ions from one side of a membrane to the other. (Gene Ontology, GO_0005381))
CAD (dihydroorotase activity; Catalysis of the reaction: (S)-dihydroorotate + H(2)O = N-carbamoyl-L-aspartate + H(+). (Gene Ontology, GO_0004151))
ASPDH (aspartate dehydrogenase activity; Catalysis of the reaction: L-aspartate + H2O + NAD(P)+ = oxaloacetate + NH3 + NAD(P)H + H+. (Gene Ontology, GO_0033735))
ALDH1L1, ALDH1L2 (formyltetrahydrofolate dehydrogenase activity; Catalysis of the reaction: 10-formyltetrahydrofolate + H(2)O + NADP(+) = (6S)-5,6,7,8-tetrahydrofolate + CO(2) + H(+) + NADPH. (Gene Ontology, GO_0016155))
DCK, TK2 (deoxycytidine kinase activity; Catalysis of the reaction: NTP + deoxycytidine = NDP + CMP. (Gene Ontology, GO_0004137))
GK, GK2, GK5 (glycerol kinase activity; Catalysis of the reaction: ATP + glycerol = sn-glycerol 3-phosphate + ADP + 2 H(+). (Gene Ontology, GO_0004370))
ACAD11, ACADL, ACADVL (long-chain-acyl-coa dehydrogenase activity; Catalysis of the reaction: acyl-CoA + ETF = 2,3-dehydroacyl-CoA + reduced ETF. (Gene Ontology, GO_0004466))
HADHA, HADHB (long-chain-3-hydroxyacyl-coa dehydrogenase activity; Catalysis of the reaction: (S)-3-hydroxyacyl-CoA + NAD(P)+ = 3-oxoacyl-CoA + NAD(P)H + H+, where the acyl group is a long-chain fatty acid residue. A long-chain fatty acid is a fatty acid with a chain length between C13 and C22. (Gene Ontology, GO_0016509))
LIG1, LIG3, LIG4 (dna ligase (atp) activity; Catalysis of the reaction: ATP + deoxyribonucleotide(n) + deoxyribonucleotide(m) = AMP + diphosphate + deoxyribonucleotide(n+m). (Gene Ontology, GO_0003910))
GBE1 (1,4-alpha-glucan branching enzyme activity; Catalysis of the transfer of a segment of a (1->4)-alpha-D-glucan chain to a primary hydroxyl group in a similar glucan chain. (Gene Ontology, GO_0003844))
MINPP1 (inositol-hexakisphosphate phosphatase activity; Catalysis of the reaction: myo-inositol hexakisphosphate + H2O = myo-inositol pentakisphosphate (mixed isomers) + phosphate. (Gene Ontology, GO_0004446))
CMTR1, CMTR2, METTL14, METTL3, RNMT (mrna methyltransferase activity; Catalysis of the transfer of a methyl group from S-adenosyl-L-methionine to a nucleoside residue in an mRNA molecule. (Gene Ontology, GO_0008174))
SLC25A17, SLC25A42 (coenzyme a transmembrane transporter activity; Enables the directed movement of coenzyme A across a membrane into, out of or within a cell, or between cells. Coenzyme A, 3'-phosphoadenosine-(5')diphospho(4')pantatheine, is an acyl carrier in many acylation and acyl-transfer reactions in which the intermediate is a thiol ester. (Gene Ontology, GO_0015228))
ATP2B4 (nitric-oxide synthase inhibitor activity; Interacts with, and stops, prevents or reduces the activity of nitric oxide synthase. (Gene Ontology, GO_0036487))
SHANK1 (somatostatin receptor binding; Interacting selectively and non-covalently with a somatostatin receptor. (Gene Ontology, GO_0031877))
MBOAT4 (serine o-acyltransferase activity; Catalysis of the transfer of an acyl group to an oxygen atom on the serine molecule. (Gene Ontology, GO_0016412))
ABCA12, ABCG1 (lipid-transporting atpase activity; Catalysis of the transfer of a solute or solutes from one side of a membrane to the other according to the reaction: ATP + H2O + lipid(in) = ADP + phosphate + lipid(out). (Gene Ontology, GO_0034040))
SLC25A17, SLC25A42, SLC25A6 (adp transmembrane transporter activity; Catalysis of the transfer of ADP, adenosine diphosphate, from one side of a membrane to the other. (Gene Ontology, GO_0015217))
NMUR2 (neuromedin u binding; Interacting selectively and non-covalently and stoichiometrically with neuromedin U, a hypothalamic peptide involved in energy homeostasis and stress responses. (Gene Ontology, GO_0042924))
SLC35A2, SLC35B1 (udp-galactose transmembrane transporter activity; Catalysis of the transfer of a UDP-galactose from one side of the membrane to the other. UDP-galactose is a substance composed of galactose in glycosidic linkage with uridine diphosphate. (Gene Ontology, GO_0005459))
MAPK8, NCOR1, SKI, TP53, UCN (histone deacetylase regulator activity; Modulates the activity of histone deacetylase. (Gene Ontology, GO_0035033))
SETX, XRN2 (transcription termination site sequence-specific dna binding; Interacting selectively and non-covalently with a sequence of DNA that promotes termination by RNA polymerase. The transcribed region might be described as a gene, cistron, or operon. (Gene Ontology, GO_0001147))
ASIC3 (siderophore transporter activity; Enables the directed movement of siderophores, low molecular weight Fe(III)-chelating substances, into, out of or within a cell, or between cells. (Gene Ontology, GO_0042927))
SIAE (sialate o-acetylesterase activity; Catalysis of the reaction: N-acetyl-O-acetylneuraminate (free or glycosidically bound) + H2O = N-acetylneuraminate + acetate. (Gene Ontology, GO_0001681))
PDHA1, PDHA2, PDHB (pyruvate dehydrogenase activity; Catalysis of the oxidative decarboxylation of pyruvate. (Gene Ontology, GO_0004738))
SLC17A3, SLC22A12 (urate transmembrane transporter activity; Catalysis of the transfer of urate from one side of the membrane to the other. Urate is the anion of uric acid, 2,6,8-trioxypurine, the end product of purine metabolism in certain mammals and the main excretory product in uricotelic animals. (Gene Ontology, GO_0015143))
ATP7A, PARK7 (superoxide dismutase copper chaperone activity; A copper chaperone activity that specifically delivers copper to the Cu-Zn superoxide dismutase, to activate superoxide dismutase activity. (Gene Ontology, GO_0016532))
